Organism: Homo sapiens
Source: Gene Ontology annotations
Aspect: biological process
Further genes annotated only to more specific terms: 721
Evidence codes: IBA biological aspect of ancestor; IDA direct assay; IEA electronic annotation; IMP mutant phenotype; ISS sequence or structural similarity

Genes annotated directly (13):
- PABPC1 (poly(A) binding protein cytoplasmic 1): involved in, ISS
- MIR9-1 (microRNA 9-1): involved in, IDA (has input RNAcentral:URS0000D6230B_9606) PMID:23985560
- PIWIL2: involved in, ISS; IBA; IEA
- TRIM71 (tripartite motif containing 71): involved in, IEA
- MAPT-AS1 (MAPT antisense RNA 1): involved in, IMP (has input MAPT) PMID:27336847
- AGO2 (argonaute RISC catalytic component 2): involved in, IEA; ISS
- PIWIL4: involved in, IBA
- PIWIL1: involved in, ISS; IBA
- PIWIL3: involved in, IBA
- SND1 (staphylococcal nuclease and tudor domain containing 1): involved in, IEA
- MIR181C (microRNA 181c): involved in, IDA (has input RNAcentral:URS0000D6218A_9606; occurs in synovial cell) PMID:28379604
- TNRC6B (trinucleotide repeat containing adaptor 6B): involved in, IMP PMID:19716330
- AGO3 (argonaute RISC catalytic component 3): involved in, IEA

Genes annotated directly: involved in, ISS; IEA (4):
- CNOT7 (CCR4-NOT transcription complex subunit 7)
- EXD1 (exonuclease 3'-5' domain containing 1)
- FKBP6 (FKBP prolyl isomerase family member 6 (inactive))
- MAEL (maelstrom spermatogenic transposon silencer)

GO term: regulatory ncRNA-mediated gene silencing
A process in which an regulatory non-coding RNA molecule reduces expression of target genes. This can occur pre-transcriptionally by assembly of heterochromatin and prevention of transcription or co- or post-transcriptionally by targeting RNAs for degradation or by interfering with splicing or translation. This process starts once the inhibitory RNA molecule has been transcribed, and includes processing of the RNA such as cleavage, modifications, transport from the nucleus to the cytoplasm, loading onto the RISC complex, and the effect on transcription or translation.
Identifier: GO:0031047
Synonyms: RNA-dependent gene silencing
Parent terms: is a negative regulation of gene expression
Child terms with annotated genes: regulatory ncRNA-mediated heterochromatin formation (28); regulatory ncRNA-mediated post-transcriptional gene silencing (672); regulatory ncRNA processing (63); RISC complex assembly (12)
